Organism: Homo sapiens
Source: Harmonizome
Proteins participating in complexes by manual literature curation

RPA-MSH4-BLM complex: BLM, MSH4, RPA1, RPA2, RPA3
20S methylosome-SmD complex: CLNS1A, PRMT5, SNRPD1, SNRPD3
FHL2-FHL3 complex: FHL2, FHL3
Prefoldin: PFDN1, PFDN2, PFDN4, PFDN5, PFDN6, VBP1
Kir4.1-dystrophin complex, cortical astrocytes: DMD, KCNJ10
Aip-Hsp90-Ahr complex: AHR, AIP, HSP90AB1
SKI-SMAD2 hexameric complex: SKI, SMAD2
SMG-1-Upf1-eRF1-eRF3 complex (SURF): ETF1, SMG1, UPF1
GAA1-GPI8-PIGT-PIG-PIGS complex: GPAA1, PIGK, PIGS, PIGT, PIGU
REST-CoREST-mSIN3A complex: RCOR1, REST, SIN3A
NCOR-SIN3-HDAC-HESX1 complex: HDAC1, HDAC2, HESX1, NCOR2, SIN3A, SIN3B
ITGA2-ITGB1 complex: ITGA2, ITGB1
ITGA2b-ITGB3-CD9-GP1b-CD47 complex: CD47, CD9, ITGA2B, ITGB3
  A protein complex that consists of an alphaIIb-beta3 integrin complex bound to the cell surface proteins CD9 and CD47, and the heterodimeric platelet glycoprotein Ib. (Gene Ontology, GO_0071086)
RFC2-RIalpha complex: PPP2R1A, RFC2, RFC4
Mediator complex 2: MED14, MED23, MED6
FACT-NEK9 complex: NEK9, SSRP1, SUPT16H
RAD9-RAD1-HUS1-APE1 complex: APEX1, HUS1, RAD1, RAD9A
ITGAV-ITGB3-COL4A3 complex: COL4A3, ITGAV, ITGB3
  A protein complex that consists of an alphaV-beta3 integrin complex bound to tumstatin, the NC1 domain of the alpha3 chain of type IV collagen. (Gene Ontology, GO_0071114)
KIN17-PCNA-RPA70 complex: KIN, PCNA, RPA1
CIN85 homotetramer complex: SH3KBP1
BRCA1-HDAC1-HDAC2 complex: BRCA1, HDAC1, HDAC2
CAND1-CUL3-RBX1 complex: CAND1, CUL3, RBX1
Polycomb repressive complex 3 (PRC3): EED, EZH2, RBBP4, RBBP7, SUZ12
YBX1-AKT1 complex: AKT1, YBX1
HSF1-YWHAE complex: HSF1, YWHAE
NMI-POLR1B-RRN3 complex: NMI, POLR1B, RRN3
ITGA6-ITGB4-SHC1-GRB2 complex: GRB2, ITGA6, ITGB4, SHC1
ELMO1-DOCK1 complex: DOCK1, ELMO1
PPP3CA-PPP3CA-RCAN1 complex: PPP3CA, PPP3CB, RCAN1
ITGB1-ITGA9 complex: ITGA9, ITGB1

Collection: CORUM Protein Complexes
